GO term: RNA polymerase II transcription regulatory region sequence-specific DNA binding
Species: Homo sapiens
Database: Gene Ontology annotations
Description: Binding to a specific sequence of DNA that is part of a regulatory region that controls the transcription of a gene or cistron by RNA polymerase II.
Identifier: GO:0000977
Parent terms: is a transcription cis-regulatory region binding
Child terms with annotated genes: RNA polymerase II cis-regulatory region sequence-specific DNA binding (1145); RNA polymerase II core promoter sequence-specific DNA binding (21); RNA polymerase II intronic transcription regulatory region sequence-specific DNA binding (9)
Aspect: molecular function
Further genes annotated only to more specific terms: 968
Evidence codes: EXP inferred from experiment; IBA biological aspect of ancestor; IDA direct assay; IEA electronic annotation; IGI genetic interaction; IMP mutant phenotype; IPI physical interaction; ISS sequence or structural similarity; NAS non-traceable author statement

Genes annotated directly (141):
- FOXF2 (forkhead box F2): enables, IDA PMID:8626802
- HOXD3 (homeobox D3): enables, IDA (has input TTF1) PMID:7913891
- MXI1 (MAX interactor 1, dimerization protein): contributes to, IDA PMID:8425219
- FOXC2 (forkhead box C2): enables, IDA (part of DNA-binding transcription activator activity, RNA polymerase II-specific; part of positive regulation of transcription by RNA polymerase II) PMID:20956529
- MAX (MYC associated transcriptional regulator X): contributes to, IDA PMID:8425219; IDA PMID:8521822
- SREBF1 (sterol regulatory element binding transcription factor 1): enables, IDA (has input DGKQ) PMID:23610160
- GLI1 (GLI family zinc finger 1): enables, IDA PMID:18298960; IEA
- SATB1 (SATB homeobox 1): enables, IDA PMID:15851481
- MXD3 (MAX dimerization protein 3): contributes to, IEA
- MYOD1 (myogenic differentiation 1): enables, IDA PMID:11076940
- OSR2 (odd-skipped related transciption factor 2): enables, ISS; IBA
- HOXB9 (homeobox B9): contributes to, IEA
- CREM (cAMP responsive element modulator): enables, IDA PMID:16899810
- PLAGL1 (PLAG1 like zinc finger 1): enables, IDA PMID:9671765; IEA
- CREB3 (cAMP responsive element binding protein 3): enables, IDA PMID:15845366; IDA PMID:16940180
- E4F1 (E4F transcription factor 1): enables, IDA PMID:2169022
- SP3 (Sp3 transcription factor): enables, IDA (has input MMP14) PMID:14979875
- SNAI2 (snail family transcriptional repressor 2): enables, IDA (has input CDH1) PMID:11912130
- CUX2 (cut like homeobox 2): enables, ISS (occurs in cortical layer II; occurs in cortical layer III); IBA; IEA
- RARA (retinoic acid receptor alpha): enables, IDA PMID:19917671; IEA
- CEBPB (CCAAT enhancer binding protein beta): enables, IDA PMID:7959007
- HSF2 (heat shock transcription factor 2): enables, IDA PMID:10561509
- CRX (cone-rod homeobox): enables, ISS (occurs in retina); IEA
- KLF15 (KLF transcription factor 15): enables, IDA (has input BMPER) PMID:19767294
- CUX1 (cut like homeobox 1): enables, ISS (occurs in cortical layer II; occurs in cortical layer III); IBA
- IRF2 (interferon regulatory factor 2): enables, IMP PMID:9540062
- AR (androgen receptor): enables, IDA PMID:12799378
- ALX1 (ALX homeobox 1): enables, IDA PMID:9753625; IBA
- STOX1 (storkhead box 1): enables, IDA (has input CCNB1) PMID:22253775; IBA
- HINFP (histone H4 transcription factor): enables, IDA PMID:18850719; IEA
- GATA4 (GATA binding protein 4): enables, IGI with UniProtKB:P97471 PMID:21330551; IEA
- FOXD3 (forkhead box D3): enables, IDA PMID:22306510
- TRPS1 (transcriptional repressor GATA binding 1): enables, IDA PMID:14680804; IBA
- ZBED4 (zinc finger BED-type containing 4): enables, ISS; IEA
- RFX6 (regulatory factor X6): enables, IDA PMID:20148032
- CREBRF (CREB3 regulatory factor): enables, IDA (has input HERPUD1) PMID:16940180; IBA
- E2F3 (E2F transcription factor 3): contributes to, IDA PMID:7739537
- RXRB (retinoid X receptor beta): enables, IDA PMID:12767074
- NFX1 (nuclear transcription factor, X-box binding 1): enables, IDA PMID:7964459; IBA
- ZNF175 (zinc finger protein 175): enables, IDA PMID:17170456
- TBX20 (T-box transcription factor 20): enables, IDA PMID:19762328; IEA
- RFX5 (regulatory factor X5): enables, IDA PMID:9806546
- MEF2C (myocyte enhancer factor 2C): enables, IDA PMID:8455629; IEA
- ATF3 (activating transcription factor 3): enables, IDA PMID:2516827; IDA PMID:8622660
- ESX1 (ESX homeobox 1): enables, IMP PMID:15897875; IBA
- MACROH2A2 (macroH2A.2 histone): enables, IDA (has input POU5F1; has input NANOG; has input FOXA2; has input SOX17; part of positive regulation of endodermal cell differentiation) PMID:23595991
- CREB3L3 (cAMP responsive element binding protein 3 like 3): enables, IDA PMID:11353085
- FOSL2 (FOS like 2, AP-1 transcription factor subunit): enables, IDA PMID:13679379; IEA
- HESX1 (HESX homeobox 1): enables, IDA PMID:11748154; IEA
- CASZ1 (castor zinc finger 1): enables, IDA PMID:27693370; IBA
- NKX2-1 (NK2 homeobox 1): enables, IDA PMID:23143308; IEA
- ZBTB5 (zinc finger and BTB domain containing 5): enables, IDA (has input CDKN1A) PMID:19491398
- MLXIP (MLX interacting protein): enables, IDA PMID:11073985
- ZNF512B (zinc finger protein 512B): enables, IDA (part of negative regulation of miRNA transcription) PMID:20639536
- RFXAP (regulatory factor X associated protein): contributes to, IDA PMID:9118943; IDA PMID:9806546
- RORA (RAR related orphan receptor A): enables, IDA PMID:19955433
- ZBTB10 (zinc finger and BTB domain containing 10): enables, ISS; IBA
- SCRT1 (scratch family transcriptional repressor 1): enables, IDA PMID:11274425
- GLI3 (GLI family zinc finger 3): enables, IDA PMID:18298960; IEA
- MNT (MAX network transcriptional repressor): enables, IDA PMID:9184233
- PHOX2B (paired like homeobox 2B): enables, IDA PMID:16280598; IBA
- ATF6 (activating transcription factor 6): enables, IDA PMID:11779464
- ATF5 (activating transcription factor 5): enables, IMP PMID:15890932; IBA
- RUNX1 (RUNX family transcription factor 1): enables, IDA PMID:9199349; IMP PMID:9199349
- VEZF1 (vascular endothelial zinc finger 1): enables, IDA (has input EDN1) PMID:11504723; IBA; IEA
- ENO1 (enolase 1): enables, IDA (has input MYC) PMID:2005901
- DACH1 (dachshund family transcription factor 1): enables, IDA (part of DNA-binding transcription repressor activity, RNA polymerase II-specific; part of negative regulation of transcription by RNA polymerase II) PMID:20956529
- AEBP1 (AE binding protein 1): enables, IDA PMID:15654748; IBA; IEA
- ETV7 (ETS variant transcription factor 7): enables, IDA PMID:11108721; IEA
- PHOX2A (paired like homeobox 2A): enables, IDA PMID:16280598; IBA
- HOXC10 (homeobox C10): enables, IDA (has input LAMB2) PMID:10835276
- PBX1 (PBX homeobox 1): contributes to, IDA PMID:9079637 | enables, IEA
- TFDP2 (transcription factor Dp-2): contributes to, IDA PMID:7739537; IDA PMID:9501179; IBA
- CDC5L (cell division cycle 5 like): enables, IDA PMID:11082045; IBA
- STAT1 (signal transducer and activator of transcription 1): enables, IDA (has input IRF1) PMID:22002246
- TFDP1 (transcription factor Dp-1): contributes to, IDA PMID:7739537; IBA
- E2F6 (E2F transcription factor 6): contributes to, IDA PMID:9501179
- RELA (RELA proto-oncogene, NF-kB subunit): enables, IMP (has input RPS3; part of obsolete positive regulation of NF-kappaB transcription factor activity) PMID:18045535; IDA (has input DEFB124) PMID:24955228; IDA (has input IL1B; has input CXCL8; part of tumor necrosis factor-mediated signaling pathway) PMID:25411248; IDA PMID:7959007; 1 more
- RUNX3 (RUNX family transcription factor 3): enables, ISS; IEA
- NR1I2 (nuclear receptor subfamily 1 group I member 2): enables, IDA PMID:11114890
- DUX1 (double homeobox 1): enables, IDA PMID:9736770; IBA
- HIF1A (hypoxia inducible factor 1 subunit alpha): enables, IDA (has input RNAcentral:URS00005FDE16_9606) PMID:19782034; IBA
- STAT6 (signal transducer and activator of transcription 6): enables, IDA (has input IRF1) PMID:8810328; IEA
- IKZF5 (IKAROS family zinc finger 5): enables, IDA PMID:10978333
- DBP (D-box binding PAR bZIP transcription factor): enables, IDA PMID:20093779
- SNAI1 (snail family transcriptional repressor 1): enables, IDA (has input CDH1) PMID:11912130; IEA
- MACROH2A1 (macroH2A.1 histone): enables, IDA (has input POU5F1; has input NANOG; has input FOXA2; has input SOX17; part of positive regulation of endodermal cell differentiation) PMID:23595991
- ZBTB4 (zinc finger and BTB domain containing 4): enables, IDA PMID:16354688
- FOXF1 (forkhead box F1): enables, IMP PMID:8626802
- FOXM1 (forkhead box M1): enables, IDA (has input VEGFA) PMID:21860419; IBA
- NFIL3 (nuclear factor, interleukin 3 regulated): enables, IDA PMID:20093779
- RXRA (retinoid X receptor alpha): enables, IDA PMID:7831303
- GATA1 (GATA binding protein 1): enables, IDA PMID:2467208
- ADNP (activity dependent neuroprotector homeobox): enables, ISS; IEA
- SP1 (Sp1 transcription factor): enables, IDA (has input MMP14) PMID:14979875; IEA
- HAND2 (heart and neural crest derivatives expressed 2): enables, IDA PMID:16280598; IBA
- E2F2 (E2F transcription factor 2): contributes to, IDA PMID:7739537
- HOXB1 (homeobox B1): enables, IDA (has input NCBI_Gene:18424) PMID:9556594
- BARX2 (BARX homeobox 2): enables, IMP PMID:14744868; IBA
- ETV5 (ETS variant transcription factor 5): enables, IMP PMID:15857832
- LMX1B (LIM homeobox transcription factor 1 beta): enables, ISS; IBA
- USF3 (upstream transcription factor family member 3): enables, IDA PMID:33058301; IBA
- DEAF1 (DEAF1 transcription factor): enables, IDA (has input DEAF1) PMID:24726472
- NHLH1 (nescient helix-loop-helix 1): enables, IDA PMID:12878195
- IRF1 (interferon regulatory factor 1): enables, IDA PMID:32385160
- ACTN4 (actinin alpha 4): enables, IDA (has input IL1B; has input CXCL8; part of tumor necrosis factor-mediated signaling pathway) PMID:25411248
- HOXD9 (homeobox D9): enables, IDA PMID:1756725
- PRDM2 (PR/SET domain 2): enables, IMP (has input HMOX1) PMID:8654390
- SALL2 (spalt like transcription factor 2): enables, IDA (has input CDKN1A) PMID:21362508
- HOXD4 (homeobox D4): enables, IMP (has input HOXD9) PMID:1756725
- FOXC1 (forkhead box C1): enables, IDA PMID:7957066
- TP63 (tumor protein p63): enables, IDA (has input CCDC3) PMID:28827783
- ZNF589 (zinc finger protein 589): enables, IMP PMID:12097288
- MEF2D (myocyte enhancer factor 2D): enables, IDA PMID:20590529; IEA
- NANOG (Nanog homeobox): enables, IDA (has input BMI1) PMID:23708658
- ATF1 (activating transcription factor 1): enables, IDA PMID:1655749
- ATF2 (activating transcription factor 2): enables, IMP PMID:2516827
- NR5A1 (nuclear receptor subfamily 5 group A member 1): enables, IDA (has input DGKQ) PMID:23610160
- SATB2 (SATB homeobox 2): enables, IDA PMID:22825848; IEA
- LEF1 (lymphoid enhancer binding factor 1): enables, IDA PMID:23001182
- MEF2A (myocyte enhancer factor 2A): enables, IDA PMID:20590529; IEA
- TBX22 (T-box transcription factor 22): enables, IDA PMID:17846996
- NR1I3 (nuclear receptor subfamily 1 group I member 3): enables, IDA PMID:11114890
- ZBED2 (zinc finger BED-type containing 2): enables, IDA PMID:32385160; IBA
- AIRE (autoimmune regulator): enables, IDA PMID:11533054; IBA
- LMX1A (LIM homeobox transcription factor 1 alpha): enables, ISS (part of embryonic brain development; part of midbrain development); IBA; IEA
- RREB1 (ras responsive element binding protein 1): enables, IDA (has input CALCA) PMID:8816445
- ETV6 (ETS variant transcription factor 6): enables, IDA PMID:9018121; IEA
- EGR1 (early growth response 1): enables, IDA (has input MMP14) PMID:14979875; IEA
- NFKB1 (nuclear factor kappa B subunit 1): enables, IDA PMID:7959007
- MLX (MAX dimerization protein MLX): enables, IDA PMID:10918583
- NR1D1 (nuclear receptor subfamily 1 group D member 1): enables, IDA PMID:19955433
- NR3C1 (nuclear receptor subfamily 3 group C member 1): enables, IDA PMID:1894621
- RFXANK (regulatory factor X associated ankyrin containing protein): contributes to, IDA PMID:9806546
- NR2C2 (nuclear receptor subfamily 2 group C member 2): enables, IDA PMID:9556573
- MYOG (myogenin): enables, IDA PMID:11076940; ISS; IEA
- OTP (orthopedia homeobox): enables, IDA PMID:29107289
- HOXD8 (homeobox D8): enables, IDA PMID:1756725; IBA
- PBX2 (PBX homeobox 2): enables, IDA (has input HOXA11) PMID:12054735
- NR1H4 (nuclear receptor subfamily 1 group H member 4): enables, IDA (has input DGKQ) PMID:23767959
- VSX2 (visual system homeobox 2): enables, IDA PMID:15647262

Genes annotated directly: enables, IBA (165):
DUX4L5, LHX3, ZNF79, ZNF627, ZNF559, PEG3, RHOXF1, ZNF709, ZNF77, PRDM5, ZNF35, CIC, LOC124905412, ZNF440, ZFP41, DUX4L2, ZNF404, ZNF560, ZNF343, ZNF705EP, ZNF878, ZNF75A, ZNF554, FIGLA, ZNF425,
ISX, ZNF749, HOXB8, ZNF768, ZNF57, ZNF491, ZFP3, ZNF674, RBL1, TCF21, ZNF614, ZNF25, ZNF641, ZNF844, ZNF705D, ZNF439, ZNF558, HOXC8, PTF1A, TWIST1, ZNF823, DUXA, ZFP90, LHX4, ZFP69B,
DUX4L4, HIF3A, ZNF696, LHX2, ZNF705G, BARHL2, SCX, ZNF180, ZNF248, DUX4L3, DUX4L9, ZNF684, ZNF20, ZNF620, TCF24, ZNF566, ZNF619, ZBTB46, DUX4, BARHL1, ZNF391, ZNF778, RBL2, LHX9, ZBED3,
BHLHA9, DRGX, DUX4L6, CDX1, STOX2, ZNF764, GBX1, ZNF441, ZFP69, ZNF443, CDX2, TCF15, ZNF550, LHX5, MSC, ZNF133, LHX6, ZNF101, DUX3, ZNF10, OSR1, ZNF555, ZNF846, ZNF599, NPAS1,
ZNF398, TFAP2E, TFAP2A, CDX4, DUX4L7, DUX5, ZSCAN2, ZNF785, ZNF705A, RHOXF2B, ZNF142, ZNF891, ZNF700, ZNF669, ZNF177, ZFP37, ZNF791, ZNF875, XBP1, NFXL1, ARX, ZFP57, SIM2, ATF4, ZNF44,
ZNF799, BBX, ZNF582, BARX1, RB1, ZNF529, NPAS3, ZNF266, ZNF625, HMX2, LHX8, ZNF705B, ZNF557, ZNF3, RHOXF2, ZNF587B, ASCL1, SIM1, ZNF14, ZNF19, ZNF436, ZNF69, ZNF169, ZNF337, ZNF442,
TCF23, ZNF563, LHX1, ZNF124, DUXB, ZNF433, TFAP2B, ZNF80, ZNF487, ZNF70, HAND1, ALX3, ZNF596, ZNF517, ZNF556

Genes annotated directly: enables, IBA; IEA (17):
- ALX4 (ALX homeobox 4)
- ASCL2 (achaete-scute family bHLH transcription factor 2)
- ASCL3 (achaete-scute family bHLH transcription factor 3)
- ASCL4 (achaete-scute family bHLH transcription factor 4)
- ASCL5 (achaete-scute family bHLH transcription factor 5)
- DMBX1 (diencephalon/mesencephalon homeobox 1)
- EPAS1 (endothelial PAS domain protein 1)
- FERD3L (Fer3 like bHLH transcription factor)
- GBX2 (gastrulation brain homeobox 2)
- HMX1 (H6 family homeobox 1)
- HMX3 (H6 family homeobox 3)
- MSX1 (msh homeobox 1)
- MSX2 (msh homeobox 2)
- NPAS4 (neuronal PAS domain protein 4)
- PRDM14 (PR/SET domain 14)
- TFAP2C (transcription factor AP-2 gamma)
- TFAP2D (transcription factor AP-2 delta)

Genes annotated directly: enables, IEA (68):
FOSL1 DLX2 KAT2B PLAG1 NR4A2 GLI2 SUV39H1 IRF8 DMRT1 FOXK1 RFX2 ETS2 TP53 KLF3 EOMES NHLH2 ONECUT3 EBF4 ZIC2 BCOR MEF2B ELF5 CREB3L4 GLIS3 HES7
ZNF205 ZIC4 POU4F2 NKX2-4 TCF4 SP5 EHMT2 CREB1 KLF12 SMAD3 ZIC1 YBX3 GLIS2 PAX9 GLIS1 MYT1L HES6 DLX1 THAP11 HOXD10 JUNB SMAD5 BCL6 SNAI3 SMARCA4
NEUROD2 TBX5 TFCP2L1 MTF2 E2F7 BHLHA15 NCOA1 ZIC5 DMRT2 ZIC3 ETV3 IKZF3 SMAD4 RBPJL ESRRG PKNOX2 SOX13 GATA3

Genes annotated directly: enables, IEA; IBA (4):
PURA, PURB, PURG, TWIST2

Shown not to apply (1):
- TFDP3 (transcription factor Dp family member 3): contributes to, IBA

Complexes and other annotated entities (184):
- bZIP transcription factor complex, ATF7-DDIT3: enables, NAS PMID:20102225
- NF-kappaB transcription regulation complex, p52/p52: enables, IPI PMID:9384586
- bZIP transcription factor complex, ATF3-DDIT3: enables, NAS PMID:8622660
- bZIP transcription factor complex, ATF4-JUN: enables, IPI PMID:28186491
- bZIP transcription factor complex, BACH1-BATF: enables, NAS PMID:20102225
- bZIP transcription factor complex, BATF-JUND: enables, NAS PMID:20102225
- bZIP transcription factor complex, BATF3-CEBPG: enables, IPI PMID:28186491
- bZIP transcription factor complex, CEBPB-CEBPB: enables, IPI PMID:30566668
- NF-kappaB DNA-binding transcription factor complex, p65/c-Rel: enables, NAS PMID:30205516
- STAT1/STAT4 complex: enables, NAS PMID:24058793
- bZIP transcription factor complex, ATF1-NFIL3: enables, NAS PMID:1655749
- bZIP transcription factor complex, ATF2-FOSL1: enables, NAS PMID:28186491
- bZIP transcription factor complex, BATF3-BATF3: enables, IPI PMID:28186491
- NF-kappaB DNA-binding transcription factor complex, p50/RelB: enables, NAS PMID:30205516
- bZIP transcription factor complex, ATF3-CEBPE: enables, NAS PMID:23661758
- bZIP transcription factor complex, ATF7-ATF7: enables, NAS PMID:20102225
- NF-kappaB DNA-binding transcription factor complex, c-Rel/c-Rel: enables, NAS PMID:30205516
- bZIP transcription factor complex, ATF6B-XBP1: enables, NAS PMID:23661758
- bZIP transcription factor complex, ATF6-XBP1: enables, IPI PMID:28186491
- bZIP transcription factor complex, ATF4-CEBPD: enables, NAS PMID:20102225
- bZIP transcription factor complex, BATF3-JUN: enables, IPI PMID:28186491
- bZIP transcription factor complex, ATF1-BACH1: enables, NAS PMID:1655749
- RARalpha-NCOA2 activated retinoic acid receptor complex: enables, NAS PMID:19917671
- bZIP transcription factor complex, BATF2-MAFF: enables, NAS PMID:23661758
- STAT1 homodimer: enables, NAS PMID:9630226
- bZIP transcription factor complex, ATF4-CREBZF: enables, IPI PMID:16343488
- bZIP transcription factor complex, ATF2-ATF7: enables, NAS PMID:23661758
- bZIP transcription factor complex, ATF4-CEBPB: enables, NAS PMID:20102225
- bZIP transcription factor complex, ATF3-ATF7: enables, NAS PMID:20102225
- beta1-catenin - LEF1 complex: enables, IPI PMID:11751639
- bZIP transcription factor complex, BACH2-BACH2: enables, NAS PMID:27052415
- bZIP transcription factor complex, BATF3-DBP: enables, NAS PMID:23661758
- bZIP transcription factor complex, ATF7-CEBPG: enables, NAS PMID:20102225
- bZIP transcription factor complex, BATF2-CEBPA: enables, NAS PMID:23661758
- bZIP transcription factor complex, CEBPG-CEBPG: enables, IPI PMID:28186491
- ERalpha-NCOA2 activated estrogen receptor complex: enables, IDA PMID:11265755
- bZIP transcription factor complex, ATF3-FOSL2: enables, NAS PMID:20102225
- CCAAT-binding factor complex: enables, IDA PMID:23332751
- bZIP transcription factor complex, BATF-DDIT3: enables, NAS PMID:23661758
- STAT2/STAT6 complex: enables, NAS PMID:24058793
- bZIP transcription factor complex, ATF7-NFE2L1: enables, NAS PMID:20102225
- bZIP transcription factor complex, ATF2-FOS: enables, IPI PMID:28186491
- bZIP transcription factor complex, BACH1-MAFF: enables, NAS PMID:23661758
- bZIP transcription factor complex, ATF6B-ATF6B: enables, IPI PMID:28186491
- AP-1 transcription factor complex FOS-JUN-NFATC2: enables, IPI PMID:9510247
- bZIP transcription factor complex, ATF3-MAFF: enables, NAS PMID:23661758
- bZIP transcription factor complex, ATF4-NFE2L3: enables, NAS PMID:20102225
- bZIP transcription factor complex, BATF-JUN: enables, NAS PMID:23661758
- bZIP transcription factor complex, ATF4-NFE2L1: enables, NAS PMID:20102225
- bZIP transcription factor complex, BATF2-JUNB: enables, NAS PMID:23661758
- bZIP transcription factor complex, ATF2-ATF2: enables, IPI PMID:28186491
- bZIP transcription factor complex, BACH1-MAF: enables, NAS PMID:23661758
- bZIP transcription factor complex, ATF5-CEBPE: enables, IPI PMID:28186491
- DNA-directed RNA polymerase II complex, Pol II(G) variant: enables, IPI PMID:30190596
- NF-kappaB DNA-binding transcription factor complex, p50/c-Rel: enables, NAS PMID:30205516
- bZIP transcription factor complex, ATF4-CEBPA: enables, IPI PMID:28186491
- bZIP transcription factor complex, ATF3-BATF: enables, IPI PMID:28186491
- bZIP transcription factor complex, ATF1-CREB1: enables, IPI PMID:1655749
- bZIP transcription factor complex, BATF-CEBPB: enables, NAS PMID:20102225
- bZIP transcription factor complex, BATF-JUNB: enables, IPI PMID:28186491
- bZIP transcription factor complex, BATF3-CEBPD: enables, NAS PMID:20102225
- NF-kappaB DNA-binding transcription factor complex, p65/p65: enables, IPI PMID:8246997
- bZIP transcription factor complex, BACH1-DDIT3: enables, NAS PMID:23661758
- bZIP transcription factor complex, ATF2-ATF4: enables, NAS PMID:23661758
- bZIP transcription factor complex, ATF3-FOSL1: enables, IPI PMID:28186491
- bZIP transcription factor complex, FOS-JUN: enables, IPI PMID:7816143
- bZIP transcription factor complex, BACH2-NFE2L3: enables, NAS PMID:23661758
- bZIP transcription factor complex, BATF3-CEBPB: enables, IPI PMID:20102225
- bZIP transcription factor complex, ATF7-BACH1: enables, NAS PMID:20102225
- NF-kappaB transcription regulation complex, p50-p52: enables, NAS PMID:30205516
- bZIP transcription factor complex, ATF2-ATF3: enables, NAS PMID:23661758
- bZIP transcription factor complex, ATF4-BATF: enables, NAS PMID:23661758
- bZIP transcription factor complex, BACH2-MAFK: enables, NAS PMID:23661758
- bZIP transcription factor complex, CEBPA-CEBPB: enables, NAS PMID:20102225
- bZIP transcription factor complex, ATF7-NFE2: enables, NAS PMID:20102225
- bZIP transcription factor complex, ATF3-ATF4: enables, IPI PMID:28186491
- bZIP transcription factor complex, CEBPE-CEBPE: enables, IPI PMID:28186491
- bZIP transcription factor complex, ATF2-JUN: enables, IPI PMID:28186491
- STAT3/STAT4 complex: enables, NAS PMID:24058793
- bZIP transcription factor complex, BATF3-CEBPE: enables, NAS PMID:23661758
- bZIP transcription factor complex, BATF2-CEBPG: enables, NAS PMID:23661758
- RARalpha-NCOA1 activated retinoic acid receptor complex: enables, NAS PMID:19917671
- DNA-directed RNA polymerase II complex: enables, IDA PMID:9852112
- bZIP transcription factor complex, ATF5-CEBPA: enables, IPI PMID:28186491
- bZIP transcription factor complex, ATF3-CEBPG: enables, IPI PMID:28186491
- bZIP transcription factor complex, BATF2-DBP: enables, NAS PMID:23661758
- bZIP transcription factor complex, ATF4-CREB3: enables, NAS PMID:23661758
- bZIP transcription factor complex, ATF4-NFE2: enables, NAS PMID:23661758
- bZIP transcription factor complex, ATF3-JUN: enables, IPI PMID:28186491
- bZIP transcription factor complex, ATF4-CEBPE: enables, NAS PMID:23661758
- bZIP transcription factor complex, BACH2-MAFB: enables, NAS PMID:23661758
- bZIP transcription factor complex, BATF-BATF3: enables, NAS PMID:23661758
- PXR-NCOA1 activated nuclear receptor complex: enables, NAS PMID:12909012
- bZIP transcription factor complex, ATF4-FOSL1: enables, NAS PMID:23661758
- STAT4 homodimer: enables, NAS PMID:15864272
- STAT1/STAT3 complex: enables, NAS PMID:24058793
- bZIP transcription factor complex, ATF4-BATF3: enables, NAS PMID:23661758
- NF-kappaB DNA-binding transcription factor complex, p52/RelB: enables, NAS PMID:30205516
- bZIP transcription factor complex, BATF-CEBPA: enables, IPI PMID:28186491
- bZIP transcription factor complex, ATF2-JDP2: enables, EXP PMID:11231009
- bZIP transcription factor complex, ATF6B-CREBZF: enables, NAS PMID:23661758
- bZIP transcription factor complex, BACH1-MAFB: enables, NAS PMID:23661758
- bZIP transcription factor complex, BATF-CEBPE: enables, IPI PMID:28186491
- bZIP transcription factor complex, BACH2-BATF3: enables, NAS PMID:23661758
- bZIP transcription factor complex, BACH1-CREB1: enables, NAS PMID:20102225
- bZIP transcription factor complex, BATF3-CREB3: enables, NAS PMID:20102225
- bZIP transcription factor complex, BACH2-MAFG: enables, NAS PMID:23661758
- bZIP transcription factor complex, ATF7-FOS: enables, NAS PMID:20102225
- STAT3/STAT5A complex: enables, NAS PMID:24058793
- bZIP transcription factor complex, ATF3-BATF3: enables, IPI PMID:28186491
- bZIP transcription factor complex, ATF2-BATF: enables, NAS PMID:23661758
- General transcription factor complex TFIID: enables, IPI PMID:23332750
- bZIP transcription factor complex, BATF3-DDIT3: enables, NAS PMID:23661758
- bZIP transcription factor complex, ATF7-JUND: enables, NAS PMID:20102225
- ISGF3 complex: enables, IDA PMID:24065129
- bZIP transcription factor complex, ATF2-FOSL2: enables, NAS PMID:20102225
- bZIP transcription factor complex, ATF4-NFE2L2: enables, NAS PMID:23661758
- bZIP transcription factor complex, ATF7-JUNB: enables, NAS PMID:20102225
- bZIP transcription factor complex, ATF3-FOS: enables, IPI PMID:28186491
- bZIP transcription factor complex, ATF2-BACH1: enables, NAS PMID:20102225
- bZIP transcription factor complex, ATF2-DDIT3: enables, NAS PMID:20102225
- bZIP transcription factor complex, ATF3-ATF3: enables, IPI PMID:28186491
- bZIP transcription factor complex, ATF3-JUNB: enables, IPI PMID:28186491
- bZIP transcription factor complex, CEBPA-CEBPA: enables, IPI PMID:11242107
- bZIP transcription factor complex, BACH1-MAFG: enables, NAS PMID:23661758
- bZIP transcription factor complex, ATF7-FOSL2: enables, NAS PMID:20102225
- bZIP transcription factor complex, BATF-BATF: enables, NAS PMID:23661758
- bZIP transcription factor complex, ATF1-ATF1: enables, IPI PMID:1655749
- bZIP transcription factor complex, ATF4-JUNB: enables, IPI PMID:28186491
- bZIP transcription factor complex, ATF4-CEBPG: enables, IPI PMID:28186491
- bZIP transcription factor complex, BATF3-CEBPA: enables, IPI PMID:28186491
- bZIP transcription factor complex, BACH1-BACH1: enables, NAS PMID:23661758
- General transcription factor TFIIF complex: enables, IDA PMID:15351637
- bZIP transcription factor complex, BATF3-MAFF: enables, NAS PMID:23661758
- NF-kappaB DNA-binding transcription factor complex, p52/p65: enables, NAS PMID:30205516
- RXRalpha-PXR nuclear receptor complex: enables, IDA PMID:23602807
- NF-kappaB DNA-binding transcription factor complex, p52/c-Rel: enables, NAS PMID:30205516
- bZIP transcription factor complex, BATF3-MAFG: enables, IPI PMID:28186491
- bZIP transcription factor complex, ATF3-CEBPA: enables, IPI PMID:28186491
- bZIP transcription factor complex, ATF4-BATF2: enables, IPI PMID:28186491
- bZIP transcription factor complex, ATF3-CEBPB: enables, NAS PMID:20102225
- bZIP transcription factor complex, JUN-JUN: enables, IPI PMID:17283046
- bZIP transcription factor complex, ATF2-JUNB: enables, IPI PMID:28186491
- bZIP transcription factor complex, CEBPD-CEBPD: enables, NAS PMID:20102225
- bZIP transcription factor complex, ATF2-BATF3: enables, IPI PMID:28186491
- bZIP transcription factor complex, BATF2-CEBPE: enables, NAS PMID:23661758
- bZIP transcription factor complex, ATF4-ATF4: enables, IPI PMID:28186491
- bZIP transcription factor complex, BATF-CEBPG: enables, IPI PMID:28186491
- bZIP transcription factor complex, BATF3-JUND: enables, NAS PMID:20102225
- bZIP transcription factor complex, ATF4-FOS: enables, IPI PMID:28186491
- bZIP transcription factor complex, BATF-DBP: enables, NAS PMID:23661758
- bZIP transcription factor complex, ATF6-ATF6: enables, IPI PMID:28186491
- RXRalpha-NCOA2 activated retinoic acid receptor complex: enables, NAS PMID:19917671
- bZIP transcription factor complex, ATF4-MAF: enables, NAS PMID:23661758
- NF-kappaB DNA-binding transcription factor complex, p50/p65: enables, NAS PMID:30205516
- bZIP transcription factor complex, ATF7-JUN: enables, NAS PMID:20102225
- bZIP transcription factor complex, BATF3-JUNB: enables, IPI PMID:28186491
- bZIP transcription factor complex, BATF-NFE2L1: enables, NAS PMID:20102225
- bZIP transcription factor complex, ATF4-MAFB: enables, IPI PMID:28186491
- STAT3 homodimer: enables, NAS PMID:15864272
- bZIP transcription factor complex, BACH1-FOS: enables, NAS PMID:20102225
- bZIP transcription factor complex, BATF2-HLF: enables, NAS PMID:23661758
- bZIP transcription factor complex, BACH1-MAFK: enables, NAS PMID:23661758
- bZIP transcription factor complex, BATF3-HLF: enables, NAS PMID:23661758
- c-Myb-C/EBPbeta complex: enables, EXP PMID:11792321
- bZIP transcription factor complex, ATF5-BATF: enables, IPI PMID:28186491
- bZIP transcription factor complex, ATF5-CEBPG: enables, IPI PMID:28186491
- STAT3/STAT5B complex: enables, NAS PMID:24058793
- bZIP transcription factor complex, BATF-HLF: enables, NAS PMID:28186491
- bZIP transcription factor complex, BACH2-MAF: enables, NAS PMID:23661758
- bZIP transcription factor complex, BACH2-NFE2L1: enables, NAS PMID:23661758
- bZIP transcription factor complex, BATF2-JUN: enables, IPI PMID:28186491
- bZIP transcription factor complex, ATF2-JUND: enables, NAS PMID:20102225
- bZIP transcription factor complex, BATF2-DDIT3: enables, NAS PMID:23661758
- bZIP transcription factor complex, ATF3-MAFG: enables, NAS PMID:28186491
- bZIP transcription factor complex, BATF-CEBPD: enables, NAS PMID:20102225
- bZIP transcription factor complex, ATF4-DDIT3: enables, NAS PMID:23661758
- NF-kappaB transcription regulation complex, p50/p50: enables, IPI PMID:7830764
- bZIP transcription factor complex, BACH2-MAFF: enables, NAS PMID:23661758
- bZIP transcription factor complex, BATF-NFIL3: enables, NAS PMID:23661758
- RXRalpha-NCOA1 activated retinoic acid receptor complex: enables, NAS PMID:19917671
- STAT5A/STAT5B complex: enables, NAS PMID:24058793
- bZIP transcription factor complex, ATF6-ATF6B: enables, NAS PMID:23661758
- STAT6 homodimer: enables, NAS PMID:22000020
